Organism: Homo sapiens
Source: Harmonizome dataset GAD Gene-Disease Associations
Set type: disease
Association: gene-disease associations curated from genetic association studies
Measurement: genetic association by data aggregation from genome-wide association and other genetic association studies

Genes (2):
- KRAS (KRas proto-oncogene, GTPase)
- TFF2 (trefoil factor 2)

Gene set: pancreatic carcinoma
A carcinoma that is manifested in cells found in the tissues of the pancreas.. Tumors or cancer of the PANCREAS. Depending on the types of ISLET CELLS present in the tumors, various hormones can be secreted: GLUCAGON from PANCREATIC ALPHA CELLS; INSULIN from PANCREATIC BETA CELLS; and SOMATOSTATIN from the SOMATOSTATIN-SECRETING CELLS. Most are malignant except the insulin-producing tumors (INSULINOMA).|A carcinoma that is located_in cells found in the tissues of the pancreas. (Experimental Factor Ontology, EFO_0002618)
